# Cortical amygdalar area, posterior part, medial zone, layer 3

Organism: Mus musculus
Source: Enrichr library Allen Brain Atlas
Set type: genes expressed above or below the brain average in a brain structure
Resource: http://www.brain-map.org/

Up-regulated or higher (301):
Plcz1, Tasp1, Abhd11, Cops8, Tgfbr1, Nvl, Crb1, P2ry12, Cmpk1, Mybbp1a, Son, Aldh18a1, Mdp1, Armc10, Dnajc16, Thbs3, Hdgf, Tbpl1, Sdcbp2, Ak2, Grb7, Rgs14, Spem1, Fndc7, L2hgdh,
Usp24, Cmtm4, Ankmy2, Auts2, Thra, Fbrs, St14, Pcdh17, Fem1a, Hps1, Acot12, Ppp1r7, Ube2a, Zfp346, Pkhd1, Rxrg, Ptrh2, Kctd6, Tmem39b, Hnf1b, Lpl, Slc44a3, Lman2l, Ube2e3, Tsc22d1,
Rfx3, Slc16a14, Abcc6, E2f4, Slc2a10, Cdh4, Rapgef4, Cdc14b, Nhsl1, E2f2, Otulinl, N4bp2l1, Usp16, Trim24, Cpt1c, Wdr74, Myh11, Mip, Otof, Stn1, Ndufv3, Adgrl2, Dmwd, Mapk3, Esr1,
Sf3a1, Sstr1, Kdm4b, Nectin1, Plek2, Haus8, Pcsk9, Ccnb3, Ppm1g, Filip1, Pxn, Gps2, Ptpn1, Slc2a3, Tox3, Arhgap17, Rreb1, Rnf130, Adcy6, C6ORF141, Cmbl, Trmt5, Crnkl1, Fam181b, C10ORF35,
Meig1, Bcl2l2, Entr1, Tceal9, Cd247, Cpne2, Prkcz, Tmlhe, Abhd14b, Trmt2a, Six1, Smpd4, Rnf121, Zbtb35, Mrps31, Gtf2f2, Lypd1, Met, Colgalt1, Chic2, Zxdc, Cnot1, Cpd, Ikzf1, Abtb1,
Pkia, Mael, Ipo13, Gosr1, Clspn, Ptger4, Nkain2, Evi2b, Calhm5, Slc25a22, Strc, Tek, C3ORF14, Gnpat, Gas1, Adcy8, Kremen2, Gng7, Trh, Cdrt4, Yipf5, Zfp593, Gmip, Zhx1, Bcat2,
Erlin1, Mtfp1, Egln2, Cdh13, Thap2, Armc7, Abhd16a, Tmem9, Ilkap, Negr1, Pkig, Dennd1a, Atg10, Stim1, Parp14, Mapkapk2, Il17d, Trub1, Msh3, Ppox, Wdr13, Saa1, Prkag2, Rab27a, Gspt2,
Kcnc4, Lhx2, Ascc2, Chmp2b, Foxd1, Pax9, Ints4, Gpr85, Ap2m1, Ncor1, C11ORF65, Crtc2, Tfpt, Eml6, Pttg1ip, Wwp2, Tgfb3, Kcnk13, Aire, Yap1, Pak3, Kng1, Pea15a, Rcan1, Csrnp2,
Eif2b2, Camk2d, Lmo7, Ralgps2, Ern2, Usp53, Col23a1, Shmt1, Chchd6, Hinfp, Col4a1, Btg3, Spryd4, Edar, Foxl1, Fance, ZNF226, Kctd4, Efna1, Ca4, Kdm6a, Plscr3, Poglut2, Pip5k1b, Acvr2a,
Marcksl1, Il2rg, Pcdh18, Serp2, Rnpepl1, Krt23, Dach1, Ak5, Ddx39a, Pde9a, Ecel1, Rps7, Mkln1, Tmem218, Eefsec, Slc15a1, Ccdc42, Mfsd2a, Omg, Kcng3, Ppp2ca, Slc2a5, Hoxa9, Fjx1, Ankrd10,
Picalm, Zfp57, Xpo7, Grhl1, Nr2f1, Zdhhc6, Nfu1, Rax, Dhrs11, Smoc1, Fgf13, Rad54l, Nle1, Nup43, Fam162a, Hand1, Kcnv2, Nkiras2, Tnfrsf12a, Ssr3, Pcgf1, Trafd1, Kin, Asb6, Foxb1,
Trpc7, Cetn3, Clec11a, Slc4a10, Trim25, Agtr1a, Xrcc6, Grxcr2, Vil1, Dnajb12, Hsd17b10, Nol11, Slco3a1, Crim1, Eif4a3, Polr2k, Lime1, Fbxl6, Stc1, Moxd1, C1ORF177, Trhr, Wnt1, Plxnc1, Fyco1,
Oxtr

Down-regulated or lower (300):
Ptchd1, Klhl1, Clvs1, KIAA1407, Hcfc1r1, Gpr179, Tmem171, Coro6, Slc44a1, Nxph4, Ano10, Map4k2, Tpst2, Letm2, Unc5b, Vwf, Cntn2, Il6st, C1ql4, Nags, Hao1, Dbx1, Pcdhb8, Pola1, Nipal4,
Reg3a, Klk6, Mid1, Erbb3, Lgi4, Pals2, Ahnak, Chodl, Slc25a39, Cdh20, Stxbp3, Lrrc10b, Pax4, Clic4, FAM205A, Nalcn, Ugt8a, Ppp2r3a, Qdpr, Gatm, Ppie, Tubb4a, Fgf18, Ca2, Pym1,
Adamtsl3, Abca7, Cebpg, Pcdhb11, Iqsec1, B4galt4, Fndc5, Sod1, Emb, Fam170a, Nsmaf, Cldn11, Slc7a10, Paqr5, Scn1a, Psmb9, Trim66, Gpha2, Snupn, Tcirg1, Cyb5d1, Prom1, Rnf152, Rtn4ip1, Sorbs3,
Nudcd1, Plcl1, Rab44, Nus1, Zpbp, Klc4, Phospho1, Arrdc5, Col11a2, Slc12a2, Ergic2, Fhod3, Spesp1, Pptc7, Zan, Dscc1, Sgk1, Rprd1b, Rasa4, Gramd2b, Unc5cl, Edil3, Ccr10, Arhgef40, Afp,
CYP2F1, ERVFRD-1, SERPINB1, Cd9, Ankrd24, Cmtm5, Efhc2, Klhl29, Pmp22, C9ORF69, Enpep, Pappa, Chml, Kifc3, Klhl9, Gtpbp8, Adss1, Syt15, Ptgds, LOC100507656, Yes1, Pstpip2, Ndufb5, Ddr1, Deptor,
Cd3g, C12ORF73, Ccr4, Hemk1, Stag2, Chchd10, Rad50, Zcchc17, Lpcat1, Antkmt, Plekhb1, Acss2, Nr1h2, Rasgrp2, Csrp1, Fam170b, Urod, Nif3l1, Dock11, Rasal3, Mkrn3, Ppm1n, Timm23, Arhgef10l, Cdr2l,
Lama3, Plcb4, Uba7, Ttyh2, Chrne, Lin54, Suclg1, Lrrc8c, Paqr8, C9orf72, Kif13a, Gpc2, Mbp, Hcn3, Tsc22d3, Anxa5, Kcnj10, Fn3k, Tchp, Aspa, SERHL2, Patl2, Spsb1, Csf1, Ltc4s,
Plod1, Tspan2, Lipf, Llgl1, Usp6nl, H1f3, Setbp1, Map2k6, Rbpjl, Trmu, Phlpp1, Fmo3, Zic5, Samd10, Lpar1, Itgb1, Noxa1, Kcnip4, Th, Gsr, Nmral1, Icam1, Kif5a, Septin4, Fpr2,
Gsn, G6pdx, Vcl, Hadhb, Phactr4, Gpx2, TRIM6-TRIM34, Ptgfr, Cldn22, Mog, Ccm2, Sox13, Spast, Trim16, Plekhg3, Hjurp, Tns1, Plxnb3, Kcnh2, Psat1, Hcn2, Ociad1, Spag16, Tmem207, Npc1,
Mcam, Ndrg1, Ern1, Fads6, Med21, Enpp2, Clec5a, Mpzl1, Arhgap23, Tmem169, Alpi, Cd109, Edn1, Inpp5a, Nfatc2, Minpp1, Carmil1, Metrn, Lgi3, Tom1l2, Gpx4, Myo10, Lypla1, Copa, Cntn6,
ZNF251, Hjv, Dck, Aldh1a1, H1f6, Gemin6, Cd82, Cavin4, Scn4b, Ttbk2, Ca14, C9ORF50, Fgfr2, Slc38a2, Gnrhr, Cpm, Fmnl3, Mag, Mrps11, Uqcr10, Hivep1, Ppp1r14a, Drd5, Ppard, Padi2,
Tspan17, Adipor2, Cpeb2, Dnhd1, Mobp, Opalin, Arhgef15, Rbms1, Vim, Ccdc120, Gip, Immt, Chchd1, Ephb1, Cryab, Prdx1, Parvb, C2ORF44, Cdh18, Msi1, Stk33, Slc45a1, Plekhh1, Elovl5, Il17re
